Relations of Homo sapiens CYP26B1 in curated interaction databases, through Pathway Commons

CYP26B1 interacts with ABCC2 (BioGRID) [PMID 33961781]; ACVR2A (BioGRID) [PMID 33961781]; ADCY3 (BioGRID) [PMID 33961781]; ANKLE2 (BioGRID) [PMID 33961781]; ATF6 (BioGRID) [PMID 33961781]; CIB1 (BioGRID) [PMID 33961781]; CLCN3 (BioGRID) [PMID 33961781]; CRELD1 (BioGRID) [PMID 33961781]; DCAKD (BioGRID) [PMID 33961781]; ECSIT (BioGRID) [PMID 33961781]; ELAVL1 (BioGRID) [PMID 19322201]; EPHX1 (BioGRID) [PMID 33961781]; ESYT1 (BioGRID) [PMID 33961781]; FRMD5 (BioGRID) [PMID 33961781]; GPRC5C (BioGRID) [PMID 33961781]; JPH3 (IntAct) [PMID 32814053]; NDUFAF1 (BioGRID) [PMID 33961781]; NEDD4L (BioGRID) [PMID 19953087]; ODR4 (BioGRID) [PMID 33961781]; OSBPL8 (BioGRID) [PMID 33961781]; PCYOX1 (BioGRID) [PMID 33961781]; PDZD8 (BioGRID) [PMID 33961781]; PKMYT1 (BioGRID) [PMID 33961781]; RETSAT (BioGRID) [PMID 33961781]; RIGI (BioGRID) [PMID 32513696].
CYP26B1 interacts with RNF123 (BioGRID) [PMID 29676528]; SCARB2 (BioGRID) [PMID 33961781]; SLC27A3 (BioGRID) [PMID 33961781]; SREBF2 (BioGRID) [PMID 33961781]; VRK2 (BioGRID) [PMID 33961781].